Organism: Homo sapiens
Source: Gene Ontology annotations
Aspect: molecular function
Evidence codes: EXP inferred from experiment; IBA biological aspect of ancestor; IDA direct assay; IEA electronic annotation; IPI physical interaction

Genes annotated directly (2):
- DHDDS (dehydrodolichyl diphosphate synthase subunit): contributes to, IDA PMID:28842490; IBA | enables, EXP PMID:25066056; EXP PMID:32817466; IDA PMID:33077723; IEA
- NUS1 (NUS1 dehydrodolichyl diphosphate synthase subunit): enables, EXP PMID:25066056; IDA PMID:28842490; EXP PMID:32817466; IEA

Complexes and other annotated entities (1):
- Dehydrodolichyl diphosphate synthase complex: enables, IPI PMID:32817466

GO term: ditrans,polycis-polyprenyl diphosphate synthase [(2E,6E)-farnesyl diphosphate specific] activity
Catalysis of the reaction: (2E,6E)-farnesyl diphosphate + n isopentenyl diphosphate = a di-trans,poly-cis-polyprenyl diphosphate + n diphosphate.
Identifier: GO:0045547
Synonyms: dehydrodolichyl diphosphate synthase activity
Parent terms: is a prenyl diphosphate synthase activity
